TXLNG (Homo sapiens): relations recorded in MSigDB transcription factor motif sets

TXLNG has its expression controlled by ARNT; BACH2; CEBPA; CEBPB; EBF2; ELK1; FOXJ2; FOXO4; HIF1A; HLF; JUN; KLF12; LEF1; MAX; MEIS1; MYC; MYCN; MYOD1; PAX4; PRRX2; TCF3; VSX1.